# regulation of Rho protein signal transduction (GO:0035023)

Organism: Danio rerio
Source: FishEnrichr library GO Biological Process GeneRIF Predicted zscore
Set type: genes predicted for the term from their co-expression with genes already linked to it

Genes (96):
flna, klf6a, pdlim5a, pdgfrb, flt1, flt4, piezo1, macf1a, tgfb3, trpv4, hspg2, dll4, cdh5, fn1b, musk, tll1, cemip2, tnfrsf1a, csrp1a, heg1, igf2b, hmcn2, lrp5, ctsk, kank3,
rock2a, kdm6ba, msna, vclb, plod1a, erbb2, egfra, mmp15b, mmp14b, nes, jam3b, sox7, spry4, notch1b, ccdc80, vgll4b, cavin1b, mdka, igfbp6b, spns2, rap1b, il4r.1, meis1b, fgfrl1b, col12a1b,
ltbp3, ahr2, tgfb1a, myh11a, prdm5, dysf, myod1, fn1a, sox18, frem1b, abrab, tie1, eng, acvrl1, ppp2r3a, creb3l2, myo1ea, aqp8a.1, tmem88a, ednraa, il6st, adgra2, myh10, cav1, myo18ab,
dusp6, col12a1a, fosl2, fgfr2, smad3a, zdhhc16a, srgap2, kdrl, tp53bp2a, pkd2, bmp10, mcamb, mef2ca, quob, egfl7, epas1b, myo1cb, kdr, itgb1a, zeb1b, krt8
